Organism: Mus musculus
Source: Rat Genome Database disease ontology annotations
Evidence codes: IMP mutant phenotype; ISO sequence orthology

Genes annotated directly (46):
- Card11 (caspase recruitment domain family, member 11): ISO from CTD PMID:26437031
- Vav1 (vav guanine nucleotide exchange factor 1): ISO from CTD PMID:26437031
- Trp53 (transformation related protein 53): ISO from GAD PMID:15118671
- Gpr183 (G protein-coupled receptor 183): ISO from CTD PMID:26437031
- Irf4 (interferon regulatory factor 4): ISO from CTD PMID:26437031
- Gata3 (GATA binding protein 3): ISO from CTD PMID:26437031
- Plcg1 (phospholipase C, gamma 1): ISO from CTD PMID:26437031
- Trp73 (transformation related protein 73): ISO from CTD PMID:26437031
- Bmp6 (bone morphogenetic protein 6): ISO from CTD PMID:18688853
- Ifna1 (interferon alpha 1): ISO from CTD PMID:20370541
- Csnk1a1 (casein kinase 1, alpha 1): ISO from CTD PMID:26437031
- Il2 (interleukin 2): ISO from CTD PMID:23962110
- Nras (Nras proto-oncogene, GTPase): disease progression, IMP PMID:21586752
- Birc5 (baculoviral IAP repeat-containing 5): ISO from CTD PMID:16497974
- Ifna2 (interferon alpha 2): ISO from CTD PMID:12560223
- Il4 (interleukin 4): ISO from CTD PMID:23962110
- Ikzf2 (IKAROS family zinc finger 2): ISO from CTD PMID:26437031
- Fas (Fas cell surface death receptor): ISO PMID:7513372 | susceptibility, ISO PMID:17962369
- Foxp3 (forkhead box P3): ISO from CTD PMID:23962110 | disease progression, ISO PMID:23797717
- Ctla4 (cytotoxic T-lymphocyte-associated protein 4): ISO from CTD PMID:26437031
- Cd86 (CD86 antigen): ISO PMID:10590132
- Il6 (interleukin 6): ISO PMID:10374863
- Cd163 (CD163 antigen): disease progression, ISO PMID:23557330
- Icos (inducible T cell co-stimulator): ISO from CTD PMID:26437031
- Ccr4 (C-C motif chemokine receptor 4): ISO from CTD PMID:26437031
- Csnk2a1 (casein kinase 2, alpha 1 polypeptide): ISO from CTD PMID:26437031
- Tal2 (T cell acute lymphocytic leukemia 2): ISO PMID:1763056
- Ifng (interferon gamma): ISO from CTD PMID:23962110 | treatment, IMP PMID:8800741
- Myb (Myb proto-oncogene, transcription factor): disease progression, ISO PMID:27307595
- Cd28 (CD28 antigen): ISO from CTD PMID:26437031
- Cd68 (CD68 antigen): disease progression, ISO PMID:23557330
- Il10 (interleukin 10): ISO from CTD PMID:23962110; ISO PMID:8704212
- Ccr7 (C-C motif chemokine receptor 7): ISO from CTD PMID:26437031
- Fyn (Fyn proto-oncogene, Src family tyrosine kinase): ISO from CTD PMID:26437031
- Tlx1 (T cell leukemia, homeobox 1): ISO from CTD PMID:1717256
- Stat3 (signal transducer and activator of transcription 3): ISO from CTD PMID:24090995
- Csnk2b (casein kinase 2, beta polypeptide): ISO from CTD PMID:26437031
- Terf2 (telomeric repeat binding factor 2): ISO from CTD PMID:17643074
- Hnrnpa2b1 (heterogeneous nuclear ribonucleoprotein A2/B1): ISO from CTD PMID:26437031
- Il5 (interleukin 5): disease progression, ISO PMID:16425276
- Cd80 (CD80 antigen): ISO PMID:10590132
- Jak3 (Janus kinase 3): ISO PMID:21821710
- Notch1 (notch 1): ISO PMID:16707600
- Prkcb (protein kinase C, beta): ISO from CTD PMID:26437031
- Tnfsf8 (tumor necrosis factor (ligand) superfamily, member 8): ISO from CTD PMID:9058727
- Cd274 (CD274 antigen): disease progression, ISO PMID:27418641

Disease: adult T-cell leukemia/lymphoma
A T-cell acute leukemia that results in abnormal increase of lymphocytes, derives from T-cells, has material basis in human T-cell leukemia virus type 1 (Deltaretrovirus priTlym1), which is transmitted by sexual contact, transmitted by contaminated needles used by intravenous-drug users, and transmitted by breast feeding. The infection results in formation of skin lesions.
Identifier: DOID:0050523
Synonyms: acute T-cell leukemia lymphoma, HTLV I associated; adult T-cell leukemia; Adult T-cell leukemia/lymphoma (HTLV-1 positive); adult T-cell leukemia-lymphomas; adult T-cell leukemias; ATLL
Parent terms: is a T-cell acute lymphoblastic leukemia; is a viral infectious disease
